microRNA set: USP16
Species: Homo sapiens
Database: miEAA, NPInter precursor

microRNAs (2):
hsa-mir-320a, hsa-mir-98
